# negative regulation of mitotic nuclear division

Organism: Canis lupus familiaris
Source: Gene Ontology annotations
Aspect: biological process
Evidence codes: IBA biological aspect of ancestor; IEA electronic annotation; ISS sequence or structural similarity

Any process that stops, prevents or reduces the rate or extent of mitosis. Mitosis is the division of the eukaryotic cell nucleus to produce two daughter nuclei that, usually, contain the identical chromosome complement to their mother.

Genes annotated directly (4):
- BMP7 (bone morphogenetic protein 7): involved in, IEA; ISS
- NME6 (NME/NM23 nucleoside diphosphate kinase 6): involved in, IBA; IEA
- BMP4 (bone morphogenetic protein 4): involved in, IEA
- TOM1L1 (target of myb1 like 1 membrane trafficking protein): involved in, IEA

Further genes annotated to more specific terms (26):
A0A8I3P4A2, ATM, BIRC5, BUB1, BUB1B, FBXO5, HASPIN, IK, KLHL22, KNTC1, LOC100684931, LOC100687713, MAD1L1, MAD2L1, PLK1, RAD21, SPDL1, TEX14, TPR, TRIP13, TTK, USP44, ZNF207, ZW10, ZWILCH,
ZWINT

Identifier: GO:0045839
Synonyms: down regulation of mitosis; down-regulation of mitosis; downregulation of mitosis; negative regulation of mitosis
Parent terms: is a regulation of mitotic nuclear division; is a negative regulation of cell cycle process; is a negative regulation of mitotic cell cycle; is a negative regulation of nuclear division
Regulates: negatively regulates mitotic nuclear division
Child terms with annotated genes: negative regulation of mitotic metaphase/anaphase transition (26)
